DNA-templated transcription (GO:0006351)
Rattus norvegicus, miEAA, GO Annotations indirect mature

microRNAs (34):
rno-let-7a-5p, rno-let-7d-3p, rno-miR-1-3p, rno-miR-124-3p, rno-miR-135a-5p, rno-miR-141-3p, rno-miR-145-5p, rno-miR-146a-5p, rno-miR-146b-5p, rno-miR-17-5p, rno-miR-182, rno-miR-18a-5p, rno-miR-192-5p, rno-miR-200a-3p, rno-miR-200b-3p, rno-miR-200c-3p, rno-miR-206-3p, rno-miR-208b-3p, rno-miR-21-5p, rno-miR-215, rno-miR-25-3p, rno-miR-27a-3p, rno-miR-27b-3p, rno-miR-290, rno-miR-29a-3p,
rno-miR-29b-3p, rno-miR-31a-5p, rno-miR-34a-5p, rno-miR-363-3p, rno-miR-429, rno-miR-433-3p, rno-miR-96-5p, rno-miR-98-5p, rno-miR-9a-5p
